Organism: Drosophila melanogaster
Source: FlyBase gene groups

Members (11):
CG13133, CG14207, CG4461, CG7409, Hsp22, Hsp23, Hsp26, Hsp27, Hsp67Ba, Hsp67Bc, l(2)efl

Gene group: Small heat shock proteins (S-HSP)
Identifier: FBgg0000507
Parent terms: subgroup of Heat shock proteins (HSP)
